Organism: Homo sapiens
Source: Enrichr library Rare Diseases AutoRIF ARCHS4 Predictions
Set type: genes associated with a disease
Resource: https://amp.pharm.mssm.edu/geneshot/

Genes (200):
CFHR4, ALAD, HBBP1, FECH, SMIM1, FERMT3, ALDH4A1, TAT, DPYS, RP5-966M1.6, CFHR5, IFIT1B, ADH1A, ANK1, NATD1, SAA4, HBG2, BCL2L1, MAN2A2, ACAA1, NCOA4, HSD17B6, FGB, RIPOR3, ORM1,
RANBP10, BLVRB, A1BG, DMTN, ACSM2B, KEL, MAP2K3, CYP2C9, UNC13D, CYP4F3, SLC43A3, PSTPIP2, CYP2C8, ACSL1, ITIH1, MASP2, RILP, MIMS2, TFRC, C4BPA, C3P1, FAM117A, ADH4, ABCB4, MTND4P20,
CFHR3, SLCO1B1, ITIH4, SLC25A37, GYPA, TLCD4, HBM, FAM178B, FAH, MBL2, IQGAP2, RAB3IL1, CPB2, TALDO1, PAH, EIF2AK1, GCKR, CYP4A22, LRG1, NUDT4P2, UROC1, SLC27A2, FTCD, MINPP1, UBAC1,
AKR1C4, NUDT4B, APOC1, XK, OSBP2, DCAF11, F9, ERMAP, CYP2E1, LPIN2, LYL1, HMBS, GYS2, FMO3, CFHR2, STAT5A, ASCC2, FGG, NCF4, KCNH2, SHMT1, CREG1, APOA5, GNA15, HP,
P2RX1, C6, UGT1A4, PGLYRP2, EPB42, ERFE, RHCE, CYP4A11, XPO7, SLC22A1, FGA, PIM1, ACOT12, PLG, UGT2B7, STXBP2, SLC2A2, SERPINC1, RHAG, UROD, GFI1B, SPTB, ARG1, TESC, STRADB,
MAF1, TANGO2, SLC25A47, C8B, F11, USP15, CYP8B1, KLF1, LEPR, HBQ1, GMPR, STOM, CAT, HPX, HGFAC, HPR, AGXT2, HAO1, SDS, ABCB11, HAO2, SLC43A1, ABCB10, APCS, BHMT2,
ALB, KNG1, NRROS, ICAM4, RNF123, MAT1A, SPN, CA1, GLYAT, AFM, HBD, C8A, ORM2, FBXO7, BTK, ANGPTL3, FCN2, NFE2, FGL1, TAL1, BMP2K, HPS1, ACSM5, AHSP, GYPC,
SLC38A5, EPOR, APOF, GNMT, ACSM2A, PLGLB2, F12, TFR2, SLC66A2, HPD, AGXT, SLC25A39, GATA1, PKLR, MPP1, AOX1, SPTA1, OR2W3, RCL1, HEMGN, RBM38, NPL, TRIM10, TSPO2, TDO2

Gene set: Sideroblastic anemia X-linked
